# DMTF1 (cyclin D binding myb like transcription factor 1)

Organism: Homo sapiens
Source: ChEA3 tissue library, colon
Content: genes co-expressed with the factor in samples of this tissue

Co-expressed genes (300):
NKTR, USP34, CCDC14, MYSM1, FNBP4, MON2, PNISR, VPS13A, RBM26, YTHDC2, ZFC3H1, ZNF207, DST, N4BP2L2, ANKRD36, SMG1, SREK1, CEP95, UHRF2, OGT, KANSL1, UBN2, SENP6, TAS2R20, ATM,
PHF20L1, BRWD1, ANKRD36C, NR2C2, CHD2, SMG1P3, TRIM66, RP11-1264N5.1, AC069063.2, SUPT20H, REV1, SECISBP2, CCDC66, TIA1, BTAF1, AC159540.14, RUFY3, TUT4, JMJD1C, TAS2R18P, TAS2R30, SMG1P1, TTN, TAS2R14, CFAP44,
BPTF, NSD3, ANKRD36B, PAXBP1, RCOR3, VPS8, ANAPC4, ALMS1, CPSF6, AP004290.1, DMXL2, SMCHD1, KCTD4, TMEM161B, GPR22, LRRC37A4P, DDX17, UBR5, NF1, MBTD1, PCF11, ZNF117, ATR, MYCBP2, WDR11,
TAS2R50, OR7A19P, PHF3, RP11-673D15.8, C1GALT1P1, TAS2R46, ZBTB20, MSANTD2, TAS2R31, INSYN2A, OMG, MARK3P1, RBM25, VPS13B, NFAT5, COL4A4, AC003989.4, RGPD6, RPL17P17, DDX60L, NBPF9, LRRC37A2, BRAF, OR52D1, USP24,
GOLGA8N, LRBA, OR51K1P, TATDN1P1, TAS2R43, OR51M1, OR51Q1, AC013410.1, ZKSCAN8, GEN1, OR4F3, OR51I2, STAG3, OR51I1, RP11-93M12.1, RABGAP1L, WDFY3, AC005477.1, DNAH14, GLIPR1L1, RP11-25J3.2, HNRNPH1, CPLANE1, KRT8P4, ZNF84,
PTBP2, RP11-320P11.1, BTF3L4P4, ZNF780B, ARID2, RBM12B, RALGAPA1, OR51A10P, ZMYM2, NPHP3, AC009310.1, CYP19A1, CNOT2, MARCHF7, ARID1B, AC092881.1, OR13K1P, NECTIN3, OR51B6, ABCC2, ZNF33A, BLID, CEP290, OR51J1, SPG11,
WDR27, OR13H1, SETX, EPM2AIP1, KDM5A, MTND4P32, KNTC1, NAIP, KRIT1, POGZ, AP000866.1, RAB11FIP1P1, RP11-767L7.1, IL1RAPL1, LRRTM2, ZNF407, RP11-5N19.3, DICER1, RPL23P4, TAS2R3, TACR3, GOLGA2P5, SETD2, ZDHHC21, RBM17P2,
AP004289.2, HSPD1P11, CCT6A3P, ATF7IP, ZNF782, RP11-420K10.1, SYNE2, SHPRH, RP11-343C2.10, TNRC6A, ZBTB37, PARP6, BDP1, AP000769.1, RP11-384B12.3, DGKH, PIGFP2, BLTP1, OGA, HMGA2, OR51B3P, SCAF11, EHBP1, RAPGEF6, RP11-451F14.1,
MKLN1, VTI1A, MLLT10, RP11-437B10.1, ZNF594, CENPC, BOD1L1, SCAF8, HERC2P9, ZC3H11A, POLHP1, PCM1, B3GALT2, TAS2R63P, KCNMB2, MAGI1, CCDC50, NIPBL, ASH1L, TAS2R19, SPICE1, CEP295, ERVFRD-3, WDR26, USP25,
ZFYVE16, ASB14, LUC7L3, RP5-916O11.3, NBPF10, SETD5, STAG3L5P, HELZ, RPL7AP23, AC002075.3, PIKFYVE, BRD10, CSPP1, DDX3P3, RALGAPB, VWA8, MTMR9, DOCK1, AC104389.31, PTAR1, AC005042.2, AC002543.2, MYO9A, TMPRSS11D, TAS2R4,
SMG1P5, SRSF4, SLK, AHI1, ZNG1A, OR2D3, TSC1, HECTD4, TARBP1, STAG3L3, ATRX, CTD-2566J3.2, MDN1, MRE11, RP11-18B3.2, DMXL1, TIAL1, TUBB8P1, RP11-162G10.1, ANKHD1, OR51B2, AIMP1P2, ALG13, ZNF33B, WASH5P,
RANBP17, MGA, WAC, ZNF700, PCNX1, NPIPB4, STXBP5L, SMC5, OR51B5, BIRC6, RP11-631M6.3, ZFYVE26, ARFGEF1, ATXN7, PPP1R9A, CLDN20, ZGRF1, LCORL, SRMP2, PRP4K, TRIM52, ZNF101P2, SLC25A14P1, ITPRID2, AP004289.1
